Organism: Homo sapiens
Source: Gene Ontology annotations
Aspect: biological process
Evidence codes: IBA biological aspect of ancestor; IDA direct assay; IEA electronic annotation; IMP mutant phenotype; ISS sequence or structural similarity

Genes annotated directly (13):
- BECN1 (beclin 1): involved in, IMP PMID:20643123; IEA
- BECN2 (beclin 2): involved in, IEA
- KIF16B (kinesin family member 16B): involved in, IMP PMID:15882625
- LGMN (legumain): involved in, ISS; IEA
- MVB12A (multivesicular body subunit 12A): involved in, IBA
- NEDD4 (NEDD4 E3 ubiquitin protein ligase): involved in, IDA PMID:18544533; IBA
- NEDD4L (NEDD4 like E3 ubiquitin protein ligase): involved in, IBA
- PIK3R4 (phosphoinositide-3-kinase regulatory subunit 4): involved in, IMP PMID:20643123
- SH3GLB1 (SH3 domain containing GRB2 like, endophilin B1): involved in, IMP PMID:20643123
- SMURF1 (SMAD specific E3 ubiquitin protein ligase 1): involved in, IDA (part of negative regulation of transforming growth factor beta receptor signaling pathway; has input TGFBR1) PMID:12151385
- SNX25 (sorting nexin 25): involved in, IMP PMID:21266196
- TGFB1 (transforming growth factor beta 1): involved in, IDA PMID:17878231
- UVRAG (UV radiation resistance associated): involved in, IMP PMID:20643123

Further genes annotated to more specific terms (4):
- RNF43 (ring finger protein 43)
- ZNRF3 (zinc and ring finger 3)
- GPRASP1
- PCSK9 (proprotein convertase subtilisin/kexin type 9)

GO term: receptor catabolic process
The chemical reactions and pathways resulting in the breakdown of a receptor molecule, a macromolecule that undergoes combination with a hormone, neurotransmitter, drug or intracellular messenger to initiate a change in cell function.
Identifier: GO:0032801
Synonyms: receptor breakdown; receptor catabolism; receptor degradation
Parent terms: is a macromolecule catabolic process; is a receptor metabolic process
Child terms with annotated genes: low-density lipoprotein particle receptor catabolic process (1); Wnt receptor catabolic process (2); G protein-coupled receptor catabolic process (2)
